Gene list: Increased Bleeding Time MP:0005606
Species: Mus musculus
Database: Enrichr library MGI Mammalian Phenotype Level 4 2024
Set type: genes associated with a phenotype
Resource: http://www.informatics.jax.org/

Genes (66):
- St3gal2 (ST3 beta-galactoside alpha-2,3-sialyltransferase 2)
- Fads2 (fatty acid desaturase 2)
- F2rl3 (F2R like thrombin or trypsin receptor 3)
- Hps4 (HPS4, biogenesis of lysosomal organelles complex 3 subunit 2)
- Rap1b (RAS related protein 1b)
- Agbl4 (ATP/GTP binding protein-like 4)
- Fgg (fibrinogen gamma chain)
- Selplg (selectin, platelet (p-selectin) ligand)
- Kit (Kit proto-oncogene receptor tyrosine kinase)
- F13a1 (coagulation factor XIII, A1 subunit)
- Ptgs1 (prostaglandin-endoperoxide synthase 1)
- F13b (coagulation factor XIII, beta subunit)
- Dock7 (dedicator of cytokinesis 7)
- Thop1 (thimet oligopeptidase 1)
- Entpd1 (ectonucleoside triphosphate diphosphohydrolase 1)
- Abcg5 (ATP binding cassette subfamily G member 5)
- Clic1 (chloride intracellular channel 1)
- F2 (coagulation factor II)
- Papss2 (3'-phosphoadenosine 5'-phosphosulfate synthase 2)
- Slc7a11 (solute carrier family 7 (cationic amino acid transporter, y+ system), member 11)
- Mgat4b (mannoside acetylglucosaminyltransferase 4, isoenzyme B)
- F9 (coagulation factor IX)
- Ano6 (anoctamin 6)
- Lnpk (lunapark, ER junction formation factor)
- Ap3d1 (adaptor-related protein complex 3, delta 1 subunit)
- Mpl (Mpl proto-oncogene, thrombopoietin receptor)
- Galnt1 (polypeptide N-acetylgalactosaminyltransferase 1)
- Scube1 (signal peptide, CUB domain, EGF-like 1)
- P2ry12 (purinergic receptor P2Y, G-protein coupled 12)
- Cd40lg (CD40 ligand)
- Wdr1 (WD repeat domain 1)
- Selp (selectin, platelet)
- Vps33a (VPS33A CORVET/HOPS core subunit)
- Pttg1 (pituitary tumor-transforming gene 1)
- Inpp5d (inositol polyphosphate-5-phosphatase D)
- Gnaq (guanine nucleotide binding protein, alpha q polypeptide)
- Mfap2 (microfibrillar-associated protein 2)
- Itgb3 (integrin beta 3)
- Dtnbp1 (dystrobrevin binding protein 1)
- Stim1 (stromal interaction molecule 1)
- Rasgrp2 (RAS, guanyl releasing protein 2)
- Gp1ba (glycoprotein 1b, alpha polypeptide)
- Mink1 (misshapen-like kinase 1 (zebrafish))
- St3gal4 (ST3 beta-galactoside alpha-2,3-sialyltransferase 4)
- Tbxa2r (thromboxane A2 receptor)
- Tmem163 (transmembrane protein 163)
- Gsn (gelsolin)
- Bloc1s6 (biogenesis of lysosomal organelles complex-1, subunit 6, pallidin)
- Tyrp1 (tyrosinase-related protein 1)
- F2rl2 (coagulation factor II thrombin receptor like 2)
- P2ry1 (purinergic receptor P2Y, G-protein coupled 1)
- F10 (coagulation factor X)
- Itga2b (integrin alpha 2b)
- Tbxas1 (thromboxane A synthase 1, platelet)
- Gp6 (glycoprotein 6 platelet)
- Treml1 (triggering receptor expressed on myeloid cells-like 1)
- Txnip (thioredoxin interacting protein)
- Ranbp10 (RAN binding protein 10)
- Rab27a (RAB27A, member RAS oncogene family)
- Gp1bb (glycoprotein Ib, beta polypeptide)
- Vwf (Von Willebrand factor)
- Tubb1 (tubulin, beta 1 class VI)
- Fermt3 (fermitin family member 3)
- Myh9 (myosin, heavy polypeptide 9, non-muscle)
- Thbs2 (thrombospondin 2)
- Lyst (lysosomal trafficking regulator)
